Herpes virus antenatal infection
Homo sapiens, Enrichr library Rare Diseases AutoRIF ARCHS4 Predictions

Set type: genes associated with a disease
Resource: https://amp.pharm.mssm.edu/geneshot/

Genes (200):
CD163, XAB2, EHD1, CYBB, IFI30, TNFRSF14, SPI1, WDR81, GPR84, EML3, IRF5, HLA-DPB1, NUCB1, PPP1R9B, PPM1M, CTSZ, TYMP, CSF1R, PTPN6, SLC43A2, TYROBP, SBNO2, ANAPC2, CLASRP, KCNAB2,
BCL3, STXBP2, CCR1, SEPTIN9, HLA-DMB, TNFSF13, GNAI2, SLC15A3, CHMP4B, LILRB4, PLEKHO1, IFNGR2, TRPM2, THEMIS2, TOM1, CHST11, UNC93B1, PNPLA6, GRB2, C1QC, CMKLR1, SLAMF8, GM2A, LSP1, SIGLEC1,
STAT5A, NPL, OGFR, SRC, STAB1, CH507-9B2.1, GRAMD4, LAPTM5, PLEKHO2, TBXAS1, PLD3, MMP9, FCGRT, NCKAP1L, SLC43A3, PRKCD, PIK3AP1, SLC2A6, NFKBIE, FCER1G, NR1H3, PIK3R5, GRAMD1A, CD14, CTSD,
UPF1, CYBA, USF2, FTL, ARHGAP4, ARRB2, LILRB5, PARVG, CLCN7, DPP7, MYO9B, OAZ1, ADA2, HCK, VSIG4, DENND4B, SIRPA, RAB7B, TICAM1, CORO7, PLAUR, GAK, CSK, RPS6KA1, GRN,
TCIRG1, AIF1, PLCB2, PLEKHM2, ACP5, SQOR, SPHK1, TREM2, CREG1, TMC6, SIGLEC9, AP1B1, STK40, MAN2B1, LAMP1, FERMT3, RAB5C, CST3, TNFRSF1B, CNPY3, GRINA, AP5Z1, ARHGEF2, ARAP1, APOBR,
EFHD2, OSCAR, LGALS9, C1QA, TYK2, NFKB2, HLA-DRB3, ARPC1B, RELB, ACP2, APH1A, RELT, CORO1B, CAPZB, CTSB, SLC7A7, CMTR1, FBRS, CTSH, ICAM1, AMDHD2, CYTH1, CAPG, TRPV2, CCR5,
PSAP, KIAA0930, FPR3, C3AR1, DOT1L, RIN3, SH3BP1, LGMN, HLA-DRB1, LILRB2, RAPGEF1, NRROS, UNC13D, GAA, ABHD12, AMPD3, SYK, MPEG1, CD86, IL10RA, GPX1, PILRA, DNM2, TPP1, REXO1,
PPP6R1, SH3TC1, FOLR2, TGFB1, VAC14, RHOG, CTSS, NINJ1, MGAT1, PKD2L1, ATP6AP1, FUCA1, KCNK13, GRK2, MYO1G, CYTH4, ABCD1, TNIP1, RNASE1, KLF16, ELF4, HLA-DMA, RAB35, EMILIN2, MMP19
